autosomal dominant adult-onset proximal spinal muscular atrophy
Drosophila melanogaster, Alliance of Genome Resources disease annotations

A spinal muscular atrophy characterized by adult-onset of slowly progressive, proximal muscular weakness with fasciculations and absent/hypoactive deep tendon reflexes, without bulbar or pyramidal involvement that has material basis in heterozygous mutation in VAPB on 20q13.

Identifier: DOID:0111194
Synonyms: autosomal dominant adult-onset proximal SMA; autosomal dominant late-onset spinal muscular atrophy, Finkel type; Finkel disease; Finkel Late-Adult Type SMA; SMAFK; SPINAL MUSCULAR ATROPHY, LATE-ONSET, FINKEL TYPE
Parent terms: is a spinal muscular atrophy
Evidence codes: IEA electronic annotation

Associated genes (2):
- fan (farinelli): implicated via orthology, IEA based on VAPB (Hsa)
- Vap33 (VAMP-associated protein 33kDa): implicated, CEA (Vap33<Δ20>) PMID:30741620; CEA (PBac{Vap33.ALS8}unspecified) PMID:30741620; CEA (Vap33<Δ31>) PMID:30741620 | implicated via orthology, IEA based on VAPB (Hsa)
